Organism: Homo sapiens
Source: ChEA3 tissue library, lymphatic
Content: genes co-expressed with the factor in samples of this tissue

Co-expressed genes (300):
CEP126, MYOZ2, ZNF676, RP11-147I3.1, DPY19L2P1, DPY19L2, ATP1B1P1, SLC25A27, RP11-369K16.1, MSH4, RP11-240E2.2, HTR1F, ADGRA1, CPNE6, PCDHB12, SEMA3E, CH507-9B2.4, PCP4, CACNA2D1, AQP10, KCNMB3P1, PCDHB10, STK32A, SKA2P1, SPHAR,
BHLHE22, NACA2, PCDHB18P, RPS3AP34, BCRP7, AQP4, RP1-99E18.2, CSRNP3, CTC-441N14.4, SHC3, SRRM3, ADAM11, ZNF263, RAX, RP4-614C10.1, RP11-287D1.3, RP11-65E22.2, KISS1R, MTCO3P43, SINHCAFP2, AC005477.1, AVIL, FMR1, VWC2, ELAVL3,
RPL7P11, CYCSP48, SGO1P1, RPS3AP39, ZNF536, IRX2, FAM90A17, TMEM240, RP6-159A1.2, TCP10L3, KCND2, CICP9, POU4F2, RP11-25J3.2, DPP10, RP11-713C19.2, LRTM2, CEACAMP10, POU1F1, RP11-101E3.5, DNAJB3P, SYT14, RP11-697H10.1, CEACAMP11, HEPACAM2,
SOX1, RPL18AP15, UBE2V1P11, CCER2, RP1-203P18.1, RP11-321E2.8, ATOH1, CBLL2, RP11-321E2.9, SOD2P1, AC136352.2, REXO1L6P, MTCO1P21, ASIC4, AC004022.8, MTND3P22, PCDH8, DYNLL1P1, RP11-551G24.3, AKIRIN1P1, NEUROD4, RP11-110J1.2, AL357140.1, RP11-321E2.7, VN1R69P,
RP11-272P10.3, FAM166AP2, YPEL5P3, SHISAL2B, BARHL1, CUL4AP1, RP11-447H19.2, MSI1, RP11-211A18.2, LUZP4, C18orf63, RP11-568G20.2, HMGB1P46, AK4P6, C2orf69P3, KCNJ18, SHC1P1, UNCX, CTC-575C13.4, TUBB8, GRXCR1, ZNF859P, PHB1P5, TMEM215, ELOA3BP,
OR7C1, XPOTP1, DPPA4, SALL3, RP11-656G20.1, RGS8, ESRRG, TFAP2B, RP11-20I20.1, CRIPTOP2, SAGE2P, VTI1BP4, AL356806.3, RP11-552O4.2, RP11-234A1.1, RP11-249L21.4, RP1-136J15.5, RP11-311D14.1, RP3-481A17.1, MTND1P35, PSAPL1, MTND5P8, AC003002.6, RP11-301G23.1, OR4D9,
OR4C13, KCTD9P3, ADAM24P, CDK5R2, BEST2, AC092568.1, CTC-325H20.7, OSBPL9P2, THAP12P1, PAICSP4, PTTG3P, ZMAT4, USH2A, SEZ6L, RP11-666O2.4, EZH2P1, SLC8A2, SNRPD2P1, SLITRK1, AC104131.1, POLR3DP1, CELF3, RP5-837M10.1, BRAFP1, RP11-560B16.5,
ZNF479, PCLO, CYP2D8P, RAC1P4, RRM2P3, YWHAZP4, AP000361.2, SUN1, GAPDHP24, MC2R, KRT18P20, AHCYP4, TMEM25, FCN2, CLK2P1, DUX4L32, HNRNPCP6, ACTL6B, AC016734.2, CHCHD2P6, CRHR2, PBOV1, PCSK2, CD164L2, DPY19L1P1,
ZIM2, AC009948.7, EIF4BP2, TAC3, SPMAP2, HNRNPH1P3, RP4-792G4.3, CBLN2, MTCO1P22, FGF17, KRT36, POU3F2, SLC31A1P1, RP11-389C8.1, ELAVL4, ATRNL1, MTATP6P26, PHYHIPL, PKIB, FDPSP2, KCNQ2, ZNF599, PANX3, RBFOX1, PSG6,
RP13-492C18.2, L1TD1, AC021106.1, IGFBPL1, KLHL10, RP11-61N20.3, RPH3A, RCOR2, CHST9, RP1-4G17.5, SPATA46, YWHAEP5, PCDHB3, PRDX1P1, SCML2, INSM1, FP325317.1, RP11-475E11.9, SYT8, RP11-203I2.2, RP11-160C18.2, REPS1, RP13-638C3.6, SPATA2P1, PCNPP5,
NKAIN2, RP11-762H8.2, TPI1P1, CAVIN4, DACH1, AC104057.1, OLFM1, BCO1, ISL1, HMGB1P11, SSX9P, NRXN1, NHLH1, CLEC18C, YWHAZP2, TTLL8, MAMSTR, CEP170P1, CHEK2P2, MCOLN3, IGSF11, CDIN1, AC145141.1, YBX1P1, KCNH7,
NANOGP1, FAXC, RP1-179P9.3, ZNF214, DLX4, RPS2P48, H4C12, C12orf56, CNPY1, NPM1P35, SLC13A1, DBF4P1, LMOD2, TMEM253, ACAN, RP11-404F10.6, SLC47A2, TEKT2, RP11-79L9.2, PSG9, LDHAL6FP, ODAD4, AC079753.4, USH1G, PDIA2

Transcription factor: ZNF781 (zinc finger protein 781 (pseudogene))
